bone resorption disease
Drosophila melanogaster, Alliance of Genome Resources disease annotations

A bone remodeling disease that results in an abnormal decrease of bone density or mass.

Identifier: DOID:0080011
Synonyms: Bone Resorption; Bone Resorptions; Osteoclastic Bone Loss; Osteoclastic Bone Losses
Parent terms: is a bone disease; is a bone remodeling disease
Child terms with annotated genes: osteoporosis (35); Osteolysis (7)
Evidence codes: IEA electronic annotation

Associated genes (16):
- Ance-3 (Ance-3): marker via orthology, IEA based on Ace2 (Rno)
- Alp11 (Alkaline phosphatase 11): marker via orthology, IEA based on Alpl (Rno)
- Alp7 (Alkaline phosphatase 7): marker via orthology, IEA based on Alpl (Rno)
- Alp1 (Alkaline phosphatase 1): marker via orthology, IEA based on Alpl (Rno)
- Acer (Angiotensin-converting enzyme-related): marker via orthology, IEA based on Ace2 (Rno)
- if (inflated): marker via orthology, IEA based on Itgav (Rno)
- Alp5 (Alkaline phosphatase 5): marker via orthology, IEA based on Alpl (Rno)
- Alp2 (Alkaline phosphatase 2): marker via orthology, IEA based on Alpl (Rno)
- phu (phurba tashi): marker via orthology, IEA based on Alpl (Rno)
- Alp9 (Alkaline phosphatase 9): marker via orthology, IEA based on Alpl (Rno)
- Alp8 (Alkaline phosphatase 8): marker via orthology, IEA based on Alpl (Rno)
- Ance (Angiotensin converting enzyme): marker via orthology, IEA based on Ace2 (Rno)
- Alp4 (Alkaline phosphatase 4): marker via orthology, IEA based on Alpl (Rno)
- Alp12 (Alkaline phosphatase 12): marker via orthology, IEA based on Alpl (Rno)
- Alp6 (Alkaline phosphatase 6): marker via orthology, IEA based on Alpl (Rno)
- Alp10 (Alkaline phosphatase 10): marker via orthology, IEA based on Alpl (Rno)

Further genes annotated to more specific terms (39):
LamC, spo, Fim, FoxL1, arr, Fak, beta'COP, InR, N, CG7497, sima, VhaSFD, hec, Myc, baf, NFAT, Cyp4ad1, Dh31-R, p38a, Sod2, dpp, emc, Lam, Hr96, maf-S,
PCNA2, Cyp312a1, CG4313, chico, pll, Sirt1, tj, GlyT, PCNA, p38b, CG10939, eg, Tre1, Mmp2
